ribosomal small subunit binding (GO:0043024)
Mus musculus, miEAA, GO Annotations indirect mature

microRNAs (41):
mmu-miR-9-5p mmu-miR-26a-5p mmu-miR-20a-5p mmu-miR-149-5p mmu-miR-18a-5p mmu-miR-324-3p mmu-miR-532-3p mmu-miR-206-3p mmu-miR-203-3p mmu-miR-340-5p mmu-miR-17-5p mmu-miR-466f-3p mmu-miR-216b-5p mmu-let-7b-5p mmu-miR-15a-5p mmu-miR-93-5p mmu-miR-410-3p mmu-miR-344d-3p mmu-miR-3473d mmu-miR-329-3p mmu-miR-466i-3p mmu-miR-758-3p mmu-miR-344e-3p mmu-miR-3964 mmu-miR-106a-5p
mmu-miR-674-5p mmu-miR-541-5p mmu-miR-224-5p mmu-miR-3470a mmu-miR-20b-5p mmu-miR-363-5p mmu-miR-125b-2-3p mmu-miR-18b-5p mmu-miR-362-3p mmu-miR-1894-5p mmu-miR-106b-5p mmu-miR-350-3p mmu-miR-412-5p mmu-miR-3108-5p mmu-miR-3065-5p mmu-miR-1955-3p
